Disease: Dental fluorosis
Species: Homo sapiens
Database: DisGeNET, all sources
UMLS: C3665629
Class: Congenital Abnormality

Score below 0.1, mostly text-mined (24):
COL1A2, MMP20, BGLAP, ESR1, DLX1, DLX2, ESR2, ESRRB, GPR18, MMP2, MMP9, MMP13, PTH, TIMP1, TIMP2, TUFT1, COL14A1, TFIP11, HPGDS, ODAM, MIER1, MMP25, SLCO6A1, GSTK1
